Organism: Homo sapiens
Source: GeneSigDB
Tissue: Pancreas
Study organism: Human
Platform: Custom cDNA Array
Source paper: PMID 15305381, TableI1

Genes (32):
AGR2, BIRC3, BMP4, CLDN5, FOXJ1, ID2, IGFBP3, IGFBP4, IGFBP6, ITGB5, KLK6, LCN2, LGALS3, MARCKSL1, MTMR11, MUC1, NNMT, PLAT, PSCA, RARRES1, S100A4, S100P, SH3BGRL, SLC7A7, SPP1,
TFF1, TFF2, TGM2, TIMP2, VCAN, VIM, WFDC2

Signature: pancreas_Missiaglia03_35genes
Table I. Genes Upregulated in pancreas Carcinoma Cell Lines
